PMC10380707__F2
Homo sapiens, Harmonizome dataset PFOCR Pathway Figure Associations 2024

Inflammation, Dopaminergic Brain and Bilirubin (Pathway Figure Optical Character Recognition, )

Study: PMC10380707
Link: https://pfocr.wikipathways.org/figures/PMC10380707__F2.html
Set type: pathway
Association: protein-pathway associations extracted from figures in published literature
Measurement: association by literature curation

Genes (11):
- CAT (catalase)
- COMT (catechol-O-methyltransferase)
- CXCL12 (C-X-C motif chemokine ligand 12)
- DR1 (down-regulator of transcription 1)
- HMOX1 (heme oxygenase 1)
- IL13 (interleukin 13)
- IL6 (interleukin 6)
- MT-CO2 (mitochondrially encoded cytochrome c oxidase II)
- TH (tyrosine hydroxylase)
- TLR4 (toll like receptor 4)
- UGT1A1 (UDP glucuronosyltransferase family 1 member A1)
